microRNA set: SENP2
Species: Homo sapiens
Database: miEAA, miRTarBase mature

microRNAs (69):
- hsa-miR-6870-5p
- hsa-miR-5681a
- hsa-miR-6878-5p
- hsa-miR-6130
- hsa-miR-5703
- hsa-miR-6127
- hsa-miR-4481
- hsa-miR-4271
- hsa-miR-6804-5p
- hsa-miR-1249-5p
- hsa-miR-8085
- hsa-miR-5196-5p
- hsa-miR-4739
- hsa-miR-6795-5p
- hsa-miR-149-3p
- hsa-miR-6797-5p
- hsa-miR-5698
- hsa-miR-6829-5p
- hsa-miR-4516
- hsa-miR-185-3p
- hsa-miR-98-5p
- hsa-miR-4725-3p
- hsa-miR-744-5p
- hsa-miR-4510
- hsa-miR-6887-5p
- hsa-miR-6739-5p
- hsa-miR-6780b-5p
- hsa-miR-3153
- hsa-miR-625-5p
- hsa-miR-6133
- hsa-miR-4665-5p
- hsa-miR-6733-5p
- hsa-miR-4756-5p
- hsa-miR-4525
- hsa-miR-4447
- hsa-miR-1275
- hsa-miR-4706
- hsa-miR-4472
- hsa-miR-4747-5p
- hsa-miR-6856-5p
- hsa-miR-4734
- hsa-miR-4434
- hsa-miR-4745-5p
- hsa-miR-6785-5p
- hsa-miR-3175
- hsa-miR-92a-2-5p
- hsa-miR-6883-5p
- hsa-miR-604
- hsa-miR-4749-5p
- hsa-miR-6770-5p
- hsa-miR-6731-5p
- hsa-miR-1321
- hsa-miR-6794-5p
- hsa-miR-3202
- hsa-miR-4728-5p
- hsa-miR-3179
- hsa-miR-7111-5p
- hsa-miR-6129
- hsa-miR-4716-3p
- hsa-miR-4723-5p
- hsa-miR-30d-5p
- hsa-miR-6873-5p
- hsa-miR-3154
- hsa-miR-6766-5p
- hsa-miR-6756-5p
- hsa-miR-6758-5p
- hsa-miR-6782-5p
- hsa-miR-5010-5p
- hsa-miR-6825-5p
